Organism: Macaca mulatta
Source: Gene Ontology annotations
Aspect: biological process
Further genes annotated only to more specific terms: 395
Evidence codes: IBA biological aspect of ancestor; IEA electronic annotation

Genes annotated directly: involved in, IEA (13):
- ATP6AP2 (ATPase H+ transporting accessory protein 2)
- HRH4 (histamine receptor H4)
- MAP3K7 (mitogen-activated protein kinase kinase kinase 7)
- MYOC (myocilin)
- NPFFR2 (neuropeptide FF receptor 2)
- PHLPP1 (PH domain and leucine rich repeat protein phosphatase 1)
- REN (renin)
- SHOC2 (SHOC2 leucine rich repeat scaffold protein)
- TAB1 (TGF-beta activated kinase 1 (MAP3K7) binding protein 1)
- TAB2 (TGF-beta activated kinase 1 (MAP3K7) binding protein 2)
- TAB3 (TGF-beta activated kinase 1 (MAP3K7) binding protein 3)
- TRAF2 (TNF receptor associated factor 2)
- VRK2 (VRK serine/threonine kinase 2)

Genes annotated directly: involved in, IBA (18):
- MAP4K4 (mitogen-activated protein kinase kinase kinase kinase 4)
- CSF1R (colony stimulating factor 1 receptor)
- TAOK1 (TAO kinase 1)
- PAK2 (p21 (RAC1) activated kinase 2)
- PAK6 (p21 (RAC1) activated kinase 6)
- MINK1 (misshapen like kinase 1)
- PAK1 (p21 (RAC1) activated kinase 1)
- STK4 (serine/threonine kinase 4)
- STK3 (serine/threonine kinase 3)
- SLA (Src like adaptor)
- GRAP2 (GRB2 related adaptor protein 2)
- STK40 (serine/threonine kinase 40)
- TAOK3 (TAO kinase 3)
- PAK4 (p21 (RAC1) activated kinase 4)
- GRAP (GRB2 related adaptor protein)
- TNIK (TRAF2 and NCK interacting kinase)
- PAK5 (p21 (RAC1) activated kinase 5)
- KDR (kinase insert domain receptor)

GO term: regulation of MAPK cascade
Any process that modulates the frequency, rate or extent of signal transduction mediated by the MAP kinase (MAPK) cascade.
Identifier: GO:0043408
Synonyms: regulation of MAP kinase cascade; regulation of MAP kinase kinase kinase cascade; regulation of MAPKKK cascade; regulation of mitogen activated protein kinase cascade; regulation of mitogen activated protein kinase kinase kinase cascade; regulation of mitogen-activated protein kinase cascade
Parent terms: is a regulation of intracellular signal transduction
Regulates: regulates MAPK cascade
Child terms with annotated genes: regulation of stress-activated MAPK cascade (26); negative regulation of MAPK cascade (94); positive regulation of MAPK cascade (293); regulation of JNK cascade (106); regulation of ERK1 and ERK2 cascade (187); regulation of ERK5 cascade (2); regulation of p38MAPK cascade (29)
